Ferlin family (FER1L)
Homo sapiens, HGNC gene groups

References: PMID:20667140, PMID:32106631.

Identifier: HGNC group 828
Parent terms: subgroup of C2 domain containing

Members (6):
FER1L6 FER1L4 FER1L5 DYSF MYOF OTOF
